# GW440148A

Organism: Homo sapiens
Source: Probes & Drugs

Targets (4):
- ACVR2B (activin A receptor type 2B): inhibitor; biochemical pActivity 6.32
- FLT3 (fms related receptor tyrosine kinase 3): inhibitor; biochemical pActivity 5.9
- PDGFRB (platelet derived growth factor receptor beta): inhibitor; biochemical pActivity 5.87
- FLT4 (fms related receptor tyrosine kinase 4): inhibitor; biochemical pActivity 7.05
